Transcription factor: che-1 (C2H2-type domain-containing protein;Transcription factor che-1)
Species: Caenorhabditis elegans
Database: TFLink, small- and large-scale evidence

Targets (7):
- ajm-1 (Apical junction molecule;Apical junction molecule ajm-1)
- chst-1 (Carbohydrate sulfotransferase chst-1)
- lev-9 (Protein lev-9)
- mom-1 (Protein-serine O-palmitoleoyltransferase porcupine)
- mrps-28 (Mitochondrial Ribosomal Protein, Small)
- sre-23 (Serpentine Receptor, class E (Epsilon))
- tasp-1 (TASPase homolog)
